Relations of Homo sapiens PDPK1 in curated interaction databases, through Pathway Commons

PDPK1 interacts with ACE2 (BioGRID) [PMID 37499664]; ACOT9 (IntAct/BioGRID) [PMID 31980649, 36736316]; ADAM17 (IntAct/DIP) [PMID 16641105]; AGRN (IntAct/BioGRID) [PMID 31980649, 32707033]; AHSG (IntAct/BioGRID) [PMID 32707033]; AKAP12 (IntAct/BioGRID) [PMID 31980649]; AKT1 (BIND/IntAct/DIP/BioGRID/HPRD) [PMID 11313365, 11438723, 11825911, 15718470, 18662999, 21775285 and 8 more]; AKT2 (BioGRID/HPRD) [PMID 12048203, 27563096]; AKT3 (HPRD) [PMID 12162751]; AKTIP (HPRD) [PMID 14749367]; APBB3 (IntAct/BioGRID) [PMID 25814554]; APP (BioGRID) [PMID 21832049]; ARPC5 (IntAct/BioGRID) [PMID 31980649]; ASPH (IntAct/BioGRID) [PMID 31980649]; ATG5 (BioGRID) [PMID 32876514]; ATXN3 (IntAct) [PMID 32814053]; BAG2 (BioGRID) [PMID 33961781]; BCL2L1 (IntAct) [PMID 26593251]; BLMH (IntAct/BioGRID) [PMID 21900206]; CALCRL (HPRD) [PMID 11733037]; CAMSAP3 (IntAct/BioGRID) [PMID 31980649]; CARD11 (BIND/IntAct/BioGRID/HPRD) [PMID 15802604, 21900206]; CARMIL1 (BioGRID) [PMID 35831314]; CASP3 (BioGRID) [PMID 35271311]; CAVIN1 (IntAct/BioGRID) [PMID 31980649].
PDPK1 interacts with CBLB (IntAct) [PMID 26593251]; CD44 (IntAct/BioGRID) [PMID 31980649]; CDAN1 (IntAct/HPRD) [PMID 16169070]; CDC37 (IntAct/BioGRID) [PMID 25036637, 31980649]; CDSN (BioGRID) [PMID 35271311]; CFTR (IntAct) [PMID 36012204]; CHAF1B (IntAct/BioGRID) [PMID 31980649]; CHD4 (IntAct/BioGRID) [PMID 31980649]; CPA4 (IntAct/BioGRID) [PMID 26186194, 28514442, 33961781]; CSK (IntAct/BioGRID) [PMID 25814554]; CSNK1D (IntAct/BioGRID) [PMID 31980649, 34353330]; CSNK1E (IntAct/BioGRID) [PMID 31980649, 34353330]; CUL3 (BioGRID) [PMID 34353330]; DDIT4 (IntAct/BioGRID) [PMID 21900206]; DDX24 (IntAct/BioGRID) [PMID 31980649]; DFFB (BioGRID) [PMID 36736316]; DHRS2 (HPRD) [PMID 11438723]; DHX9 (IntAct/BioGRID) [PMID 31980649]; DISC1 (IntAct) [PMID 31413325]; EGFLAM (IntAct/BioGRID) [PMID 32707033]; FAM199X (IntAct/BioGRID) [PMID 26186194, 28514442]; FAXC (BioGRID) [PMID 33961781]; FGF2 (IntAct/BioGRID) [PMID 31980649, 32707033]; FHIP1B (IntAct) [PMID 34882091]; FLNC (IntAct/BioGRID) [PMID 31980649].
PDPK1 interacts with G3BP1 (IntAct/BioGRID) [PMID 20562859]; GIT1 (IntAct/BioGRID) [PMID 21900206]; GLG1 (IntAct/BioGRID) [PMID 31980649, 32707033]; GNB1 (BioGRID) [PMID 36503900]; GPC1 (IntAct/BioGRID) [PMID 31980649, 32707033]; GPC3 (IntAct/BioGRID) [PMID 32707033]; GPC4 (IntAct/BioGRID) [PMID 31980649, 32707033]; GPC6 (IntAct/BioGRID) [PMID 32707033]; GRPEL1 (IntAct/BioGRID) [PMID 31980649]; GSK3B (BioGRID) [PMID 34353330]; GTF2I (IntAct/BioGRID) [PMID 31980649]; GTF3C5 (IntAct/BioGRID) [PMID 31980649]; HADHA (IntAct/BioGRID) [PMID 31980649, 32707033]; HADHB (IntAct/BioGRID) [PMID 31980649, 32707033]; HS2ST1 (IntAct/BioGRID) [PMID 32707033]; HSP90AA1 (HPRD) [PMID 11779851]; HSPA1A (BioGRID) [PMID 31980649]; HSPA1B (BioGRID) [PMID 31980649]; HSPA4 (IntAct/BioGRID) [PMID 31980649]; HSPA5 (IntAct/BioGRID) [PMID 31980649]; HSPA6 (IntAct/BioGRID) [PMID 31980649]; HSPA7 (BioGRID) [PMID 31980649]; HSPA8 (IntAct/BioGRID) [PMID 28514442, 31980649, 33961781]; HSPA9 (IntAct/BioGRID) [PMID 31980649]; HSPG2 (IntAct/BioGRID) [PMID 31980649].
PDPK1 interacts with HSPH1 (IntAct/BioGRID) [PMID 31980649]; HTT (IntAct) [PMID 32814053]; IDE (BioGRID) [PMID 35831314]; IGHG1 (IntAct) [PMID 15174051]; ILK (BioGRID/HPRD) [PMID 11313365]; IMMP2L (IntAct/BioGRID) [PMID 31617661]; INCENP (BioGRID) [PMID 36736316]; IQGAP1 (IntAct/BioGRID) [PMID 31980649]; IRS1 (HPRD) [PMID 15802620]; ITGB3 (HPRD) [PMID 10896934]; JPH3 (IntAct) [PMID 32814053]; JUP (IntAct/BioGRID) [PMID 31980649]; KATNBL1 (IntAct/BioGRID) [PMID 21900206]; LRPPRC (IntAct/BioGRID) [PMID 31980649]; LRRC59 (IntAct/BioGRID) [PMID 31980649]; LUC7L2 (IntAct/BioGRID) [PMID 21900206]; MAP1LC3A (BioGRID) [PMID 32876514]; MAP3K7 (BioGRID) [PMID 26432169]; MAPK8 (BioGRID) [PMID 10357815]; MRI1 (BioGRID) [PMID 35831314]; MT-CO2 (BioGRID) [PMID 33152664]; MTA1 (IntAct/BioGRID) [PMID 31980649]; MTNAP1 (IntAct/BioGRID) [PMID 32707033]; MTOR (IntAct/HPRD) [PMID 11438723]; NHERF2 (BioGRID/HPRD) [PMID 12387817].
PDPK1 interacts with NR2F2 (BioGRID) [PMID 35831314]; NRBP1 (BioGRID) [PMID 33961781]; NRP1 (IntAct/BioGRID) [PMID 32707033]; NRXN3 (IntAct/BioGRID) [PMID 32707033]; OSBPL8 (IntAct/BioGRID) [PMID 31980649, 32707033]; PA2G4 (IntAct/BioGRID) [PMID 20562859]; PAK1 (HPRD) [PMID 10995762]; PALM2AKAP2 (BioGRID) [PMID 36736316]; PCCB (BioGRID) [PMID 35831314]; PDPK2P (IntAct/BioGRID) [PMID 31980649, 32707033]; PEA15 (IntAct/BioGRID) [PMID 21900206]; PHAX (IntAct/BioGRID) [PMID 21900206]; PIK3C3 (BioGRID) [PMID 32876514]; PKM (IntAct) [PMID 24606918]; PKN1 (BioGRID/HPRD) [PMID 10764742]; PKN2 (BIND/BioGRID/HPRD) [PMID 10753910, 10764742, 11781095]; PLEKHA4 (BioGRID) [PMID 31091453]; PLS3 (BioGRID) [PMID 35831314]; PNN (IntAct) [PMID 16169070]; PNO1 (IntAct/BioGRID) [PMID 21900206]; POLDIP2 (IntAct/BioGRID) [PMID 21900206]; POLR2A (IntAct/BioGRID) [PMID 31980649]; POLRMT (IntAct/BioGRID) [PMID 31980649]; PPP2R2A (BioGRID) [PMID 36736316]; PPP2R2B (IntAct) [PMID 21075311].
PDPK1 interacts with PRKACA (BioGRID/HPRD) [PMID 10698939]; PRKAR2B (BioGRID) [PMID 36736316]; PRKCB (BioGRID/HPRD) [PMID 11376011, 36503900]; PRKCD (BIND/BioGRID/HPRD) [PMID 11781095]; PRKCE (BIND/IntAct/HPRD) [PMID 11062054, 12223477, 28934384]; PRKCH (BIND) [PMID 12223477]; PRKCI (IntAct/BioGRID/HPRD) [PMID 10764742, 31980649]; PRKCQ (BIND/BioGRID) [PMID 15802604]; PRKCZ (BIND/BioGRID/HPRD) [PMID 9748166, 10357815, 10764742, 11781095, 12223477]; PRPF31 (IntAct/BioGRID) [PMID 31980649]; PRSS23 (IntAct/BioGRID/HPRD) [PMID 16169070]; PRXL2B (IntAct/BioGRID) [PMID 21900206]; PSME1 (BioGRID) [PMID 35831314]; PTK2B (HPRD) [PMID 14585963]; PTPN12 (IntAct) [PMID 19167335]; PTPN22 (IntAct) [PMID 19167335]; PTPRB (IntAct) [PMID 19167335]; PTPRC (IntAct) [PMID 19167335]; PTPRG (IntAct) [PMID 19167335]; PTPRJ (IntAct) [PMID 19167335]; PTPRK (IntAct) [PMID 19167335]; PTPRO (IntAct) [PMID 19167335]; PXN (HPRD) [PMID 14585963]; RALGDS (HPRD) [PMID 11889038]; RASSF3 (BioGRID) [PMID 36736316].
PDPK1 interacts with RBBP5 (BioGRID) [PMID 33961781]; RBKS (BioGRID) [PMID 35831314]; ROCK2 (IntAct/BioGRID) [PMID 31980649, 32707033]; RPL38 (IntAct/BioGRID) [PMID 31980649]; RPS6KA1 (HPRD) [PMID 10480933]; RPS6KA3 (IntAct/BioGRID/HPRD) [PMID 10856237, 25241761]; RPS6KB1 (IntAct/BioGRID) [PMID 11438723, 32876514]; SBF1 (IntAct/BioGRID) [PMID 21900206]; SCRN2 (IntAct/BioGRID) [PMID 28514442]; SDC1 (IntAct/BioGRID) [PMID 31980649, 32707033]; SDC2 (IntAct/BioGRID) [PMID 28514442, 32707033, 33961781]; SDC4 (IntAct/BioGRID) [PMID 31980649, 32707033]; SEC13 (BioGRID) [PMID 35831314]; SEC31A (BioGRID) [PMID 35831314]; SENP3 (BioGRID) [PMID 32876514]; SERPINA4 (IntAct/BioGRID) [PMID 26186194, 28514442, 33961781]; SFN (IntAct/BioGRID) [PMID 31980649, 36736316]; SGK1 (IntAct/BioGRID/HPRD) [PMID 10357815, 12387817, 17314099, 17916563]; SGK2 (HPRD) [PMID 10548550]; SGK3 (HPRD) [PMID 10548550]; SLC29A1 (IntAct/BioGRID) [PMID 31980649]; SLC31A1 (BioGRID) [PMID 33961781]; SMARCB1 (IntAct/BioGRID) [PMID 21900206]; SND1 (IntAct/BioGRID) [PMID 20562859]; SNTB2 (BioGRID) [PMID 36736316].
PDPK1 interacts with SNX18 (IntAct/BioGRID) [PMID 31980649]; SOCS3 (IntAct/BioGRID) [PMID 21900206]; SPOP (BioGRID) [PMID 34353330]; SQSTM1 (IntAct/BioGRID) [PMID 31980649, 32707033]; SRC (HPRD) [PMID 11481331]; SRPK1 (IntAct/BioGRID) [PMID 23602568]; STRAP (BioGRID/HPRD) [PMID 16251192, 17916563]; TANK (IntAct/BioGRID) [PMID 30561431]; TBC1D15 (IntAct/BioGRID) [PMID 31980649]; TBL2 (IntAct/BioGRID) [PMID 20562859, 26186194, 28514442, 33961781]; TCAP (IntAct/BioGRID) [PMID 21900206]; TCF25 (IntAct/BioGRID) [PMID 31980649]; TGFBR3 (IntAct/BioGRID) [PMID 32707033]; TICAM2 (BioGRID) [PMID 31980649]; TMED7 (IntAct/BioGRID) [PMID 31980649]; TMED7-TICAM2 (BioGRID) [PMID 31980649]; TMEFF1 (IntAct/BioGRID) [PMID 32707033]; TMEM161A (IntAct/BioGRID) [PMID 31980649]; TPP2 (IntAct/BioGRID) [PMID 32707033]; TRIM67 (BioGRID) [PMID 36215168]; UBE2I (BioGRID) [PMID 32876514]; UBFD1 (BioGRID) [PMID 35831314]; ULK1 (IntAct) [PMID 26593251]; UQCRC1 (IntAct/BioGRID) [PMID 31980649]; UQCRC2 (IntAct/BioGRID) [PMID 31980649].
PDPK1 interacts with USP7 (IntAct/BioGRID) [PMID 31980649]; UTRN (BioGRID) [PMID 36736316]; VIRMA (BioGRID) [PMID 29507755]; WDCP (IntAct/BioGRID) [PMID 21900206]; WDR5 (IntAct/BioGRID) [PMID 26186194, 27705803, 28514442, 33472061, 33961781]; WIPI2 (BioGRID) [PMID 32876514]; XPO1 (BioGRID) [PMID 26673895]; XPO7 (IntAct/BioGRID) [PMID 21900206]; XRCC6 (IntAct/BioGRID) [PMID 21900206]; YWHAB (IntAct/BioGRID) [PMID 31980649, 36503900, 36736316]; YWHAE (IntAct/BioGRID) [PMID 31980649, 36503900, 36736316]; YWHAG (IntAct/BioGRID) [PMID 31980649, 36736316]; YWHAH (IntAct/BioGRID/HPRD) [PMID 12177059, 31980649, 36503900, 36736316]; YWHAQ (IntAct/BioGRID/HPRD) [PMID 12177059, 19010391, 36736316]; YWHAZ (IntAct/BioGRID) [PMID 31980649, 36503900, 36736316]; ZC3HC1 (IntAct/BioGRID) [PMID 21900206]; ZDHHC17 (IntAct/BioGRID) [PMID 24705354]; ZNF133 (IntAct/BioGRID) [PMID 21900206]; ZRANB1 (BioGRID) [PMID 35944360].